Organism: Homo sapiens
Source: Rat Genome Database disease ontology annotations
Evidence codes: EXP inferred from experiment; IAGP association of genotype and phenotype; ISO sequence orthology

Genes annotated directly (46):
- AGT (angiotensinogen): EXP from CTD PMID:16292651
- AGTR1 (angiotensin II receptor type 1): ISO from CTD PMID:16292651
- AQP5 (aquaporin 5): EXP from CTD PMID:17245593
- BMP4 (bone morphogenetic protein 4): EXP from CTD PMID:18280291
- CFTR (CF transmembrane conductance regulator): EXP from CTD PMID:16473863
- EDN1 (endothelin 1): EXP from CTD PMID:10693666
- EDNRA (endothelin receptor type A): EXP from CTD PMID:10693666
- EDNRB (endothelin receptor type B): EXP from CTD PMID:10693666
- ELN (elastin): EXP from CTD PMID:10359170
- FGF18 (fibroblast growth factor 18): EXP from CTD PMID:17303798
- FGF2 (fibroblast growth factor 2): EXP from CTD PMID:10646786
- FOXA2 (forkhead box A2): EXP from CTD PMID:16863852
- GATA4 (GATA binding protein 4): EXP from CTD PMID:18280291
- GATA6 (GATA binding protein 6): EXP from CTD PMID:18280291
- GJA1 (gap junction protein alpha 1): EXP from CTD PMID:16292552
- HOXA5 (homeobox A5): EXP from CTD PMID:18351244
- HOXB3 (homeobox B3): EXP from CTD PMID:18351244
- HUWE1 (HECT, UBA and WWE domain containing E3 ubiquitin protein ligase 1): IAGP from ClinVar PMID:25741868
- ICAM1 (intercellular adhesion molecule 1): EXP from CTD PMID:12759764
- IGF1 (insulin like growth factor 1): EXP from CTD PMID:10370016
- IGF2 (insulin like growth factor 2): EXP from CTD PMID:10370016
- IL6 (interleukin 6): EXP from CTD PMID:18500730
- KCNA2 (potassium voltage-gated channel subfamily A member 2): EXP from CTD PMID:15088113
- KCNB1 (potassium voltage-gated channel subfamily B member 1): EXP from CTD PMID:15088113
- KCNMA1 (potassium calcium-activated channel subfamily M alpha 1): EXP from CTD PMID:15088113
- LRP2 (LDL receptor related protein 2): EXP from CTD PMID:17632512
- MYOD1 (myogenic differentiation 1): ISO PMID:21258934
- NKX2-1 (NK2 homeobox 1): EXP from CTD PMID:10830305; ISO PMID:17245593
- NOS3 (nitric oxide synthase 3): EXP from CTD PMID:7576705; ISO PMID:7576705
- NPPA (natriuretic peptide A): EXP from CTD PMID:11584395
- NR2F2 (nuclear receptor subfamily 2 group F member 2): EXP from CTD PMID:17436238
- PAX3 (paired box 3): ISO PMID:15616818
- RLIM (ring finger protein, LIM domain interacting): IAGP from ClinVar PMID:25741868
- RXRA (retinoid X receptor alpha): ISO PMID:17270546
- SFTPB (surfactant protein B): EXP from CTD PMID:10830305
- SFTPC (surfactant protein C): EXP from CTD PMID:10751355
- SLIT3 (slit guidance ligand 3): EXP from CTD PMID:17436238
- STRA6 (signaling receptor and transporter of retinol STRA6): EXP from CTD PMID:17273977
- TGFB1 (transforming growth factor beta 1): EXP from CTD PMID:10646786; ISO PMID:19635314
- THRA (thyroid hormone receptor alpha): EXP from CTD PMID:11685700
- THRB (thyroid hormone receptor beta): EXP from CTD PMID:11685700
- TNF (tumor necrosis factor): EXP from CTD PMID:10541330
- UCHL1 (ubiquitin C-terminal hydrolase L1): EXP from CTD PMID:18958481
- VCAM1 (vascular cell adhesion molecule 1): EXP from CTD PMID:12759764
- WT1 (WT1 transcription factor): EXP from CTD PMID:17436238
- ZFPM2 (zinc finger protein, FOG family member 2): EXP from CTD PMID:17436238

Further genes annotated to more specific terms (105):
ACE ACTB AFG3L2 AGTR2 ALDH1A2 ARID1A ARID2 ARMC9 ATP7A ATRX CBL CCL2 CCN2 CDK8 CEP290 CHD7 CLCN4 DES DLL3 EFEMP1 ENG EP300 EPO FBN1 FGFRL1
FOXC2 FOXF1 FRAS1 FREM1 FREM2 FRMPD4 GON7 HTR2A IGF1R IGF2R IGFBP3 IGFBP5 INSR KCNA1 KCNQ5 KIF1A KIF7 KMT2D LAGE3 LCN2 LRP1 LTBP4 LZTR1 MESP2 MET
MKS1 MN1 MORC2 MPO MYH7 MYRF NDST1 NIPBL NSD1 NUP107 NUP133 OGT OSGEP PDGFRA PIGL PIM1 PLS3 PMM2 PPRC1 PQBP1 PTCH1 PTGER1 PTGIR RAD21 RHOA
ROBO4 SCNN1A SCNN1B SETD2 SFTPA1 SKIC3 SLC12A2 SLC2A10 SLC6A4 SLIT2 SMARCA4 SOD1 SOD2 SOX7 STAG2 STAT3 TAF1 TBX1 TP53RK TPRKB TRIO TRPS1 TRPV4 VEGFA WDR4
WDR44 WDR73 WNT11 YRDC ZNF592

Disease: Diaphragmatic Hernia
Protrusion of abdominal structures into the THORAX as a result of congenital or traumatic defects in the respiratory DIAPHRAGM.
Identifier: DOID:9009073
Synonyms: Diaphragmatic Hernias
Parent terms: is a diaphragm disease; is a enterocele
Child terms with annotated genes: spondylocostal dysostosis 1 (2); hiatus hernia (27); congenital diaphragmatic hernia (93)
